# negative regulation of intrinsic apoptotic signaling pathway in response to DNA damage by p53 class mediator (GO:1902166)

Organism: Homo sapiens
Source: miEAA, GO Annotations indirect mature

microRNAs (298):
hsa-miR-6747-3p, hsa-miR-449a, hsa-miR-3679-3p, hsa-miR-6777-5p, hsa-miR-500a-5p, hsa-miR-143-3p, hsa-miR-181d-5p, hsa-miR-4732-3p, hsa-miR-4747-5p, hsa-miR-302b-3p, hsa-miR-26b-5p, hsa-miR-34a-3p, hsa-miR-663a, hsa-miR-8085, hsa-miR-92a-3p, hsa-miR-98-5p, hsa-miR-16-1-3p, hsa-miR-215-5p, hsa-miR-625-3p, hsa-miR-519d-3p, hsa-miR-7108-3p, hsa-miR-4776-3p, hsa-miR-4802-3p, hsa-miR-4510, hsa-miR-224-5p,
hsa-miR-34b-5p, hsa-miR-6754-5p, hsa-miR-6829-3p, hsa-miR-199b-5p, hsa-miR-377-5p, hsa-miR-1294, hsa-miR-302e, hsa-miR-29a-3p, hsa-miR-149-5p, hsa-miR-630, hsa-miR-181b-5p, hsa-miR-6885-5p, hsa-miR-4319, hsa-miR-205-5p, hsa-miR-379-5p, hsa-miR-4258, hsa-miR-4793-5p, hsa-miR-133b, hsa-miR-320a-3p, hsa-miR-1298-3p, hsa-miR-96-5p, hsa-miR-4667-5p, hsa-miR-138-5p, hsa-miR-6129, hsa-miR-365a-3p,
hsa-miR-6811-5p, hsa-miR-376c-3p, hsa-miR-6832-3p, hsa-miR-132-3p, hsa-miR-103a-3p, hsa-miR-1284, hsa-miR-4642, hsa-miR-494-3p, hsa-miR-192-3p, hsa-miR-548t-5p, hsa-miR-503-5p, hsa-miR-4485-5p, hsa-miR-520c-3p, hsa-miR-548as-3p, hsa-miR-6875-5p, hsa-miR-520h, hsa-miR-149-3p, hsa-miR-3163, hsa-miR-329-3p, hsa-miR-9-5p, hsa-miR-6756-5p, hsa-miR-145-5p, hsa-miR-216a-5p, hsa-miR-1908-5p, hsa-miR-711,
hsa-miR-4271, hsa-miR-200c-3p, hsa-miR-4722-3p, hsa-miR-20b-5p, hsa-miR-4728-5p, hsa-miR-6887-5p, hsa-miR-302c-3p, hsa-let-7a-5p, hsa-miR-302a-3p, hsa-miR-3193, hsa-let-7c-5p, hsa-miR-4488, hsa-miR-451a, hsa-miR-1237-5p, hsa-miR-4756-5p, hsa-miR-186-5p, hsa-miR-1539, hsa-miR-552-5p, hsa-miR-135a-5p, hsa-miR-5196-3p, hsa-miR-6840-3p, hsa-miR-4753-3p, hsa-miR-4533, hsa-miR-30b-5p, hsa-miR-24-2-5p,
hsa-miR-579-3p, hsa-miR-6795-5p, hsa-miR-4739, hsa-miR-642b-5p, hsa-miR-33b-5p, hsa-miR-5694, hsa-miR-193b-3p, hsa-miR-670-5p, hsa-miR-373-3p, hsa-miR-520f-3p, hsa-miR-4474-5p, hsa-miR-185-5p, hsa-miR-655-5p, hsa-miR-124-3p, hsa-miR-548az-5p, hsa-miR-190b-5p, hsa-miR-29b-3p, hsa-miR-3529-5p, hsa-miR-411-5p, hsa-miR-421, hsa-miR-26a-1-3p, hsa-miR-4644, hsa-miR-429, hsa-miR-1228-5p, hsa-miR-6889-5p,
hsa-miR-302d-5p, hsa-miR-21-5p, hsa-miR-7-5p, hsa-miR-455-3p, hsa-miR-15b-5p, hsa-miR-6816-5p, hsa-miR-206, hsa-miR-548aa, hsa-miR-6511b-5p, hsa-miR-125a-5p, hsa-miR-15a-3p, hsa-miR-6747-5p, hsa-miR-6883-5p, hsa-miR-4664-5p, hsa-miR-372-3p, hsa-miR-146a-5p, hsa-miR-609, hsa-miR-1915-3p, hsa-miR-6766-5p, hsa-miR-16-5p, hsa-miR-548ap-3p, hsa-miR-744-5p, hsa-miR-199a-3p, hsa-miR-1307-3p, hsa-miR-3196,
hsa-miR-4697-5p, hsa-miR-200b-3p, hsa-miR-520b-3p, hsa-miR-1321, hsa-miR-4725-3p, hsa-miR-302b-5p, hsa-miR-4270, hsa-miR-335-5p, hsa-miR-7109-5p, hsa-miR-3127-3p, hsa-miR-5196-5p, hsa-miR-302d-3p, hsa-miR-331-3p, hsa-miR-505-3p, hsa-miR-6791-3p, hsa-miR-155-5p, hsa-miR-3180-3p, hsa-miR-4441, hsa-miR-3179, hsa-miR-448, hsa-miR-195-5p, hsa-miR-3202, hsa-miR-15a-5p, hsa-miR-410-3p, hsa-miR-217-5p,
hsa-miR-345-3p, hsa-miR-125b-5p, hsa-miR-184, hsa-miR-6819-5p, hsa-miR-34b-3p, hsa-miR-22-3p, hsa-miR-7106-5p, hsa-miR-542-5p, hsa-miR-219a-1-3p, hsa-miR-4447, hsa-miR-29c-3p, hsa-miR-497-5p, hsa-miR-23b-3p, hsa-miR-142-5p, hsa-let-7b-5p, hsa-miR-4285, hsa-miR-6783-5p, hsa-miR-520g-3p, hsa-miR-23b-5p, hsa-miR-769-5p, hsa-miR-520e-3p, hsa-miR-648, hsa-miR-4661-3p, hsa-miR-5696, hsa-miR-216a-3p,
hsa-miR-6803-5p, hsa-miR-1226-3p, hsa-miR-548n, hsa-miR-664b-3p, hsa-miR-3175, hsa-miR-6086, hsa-miR-328-5p, hsa-miR-4524b-3p, hsa-miR-608, hsa-miR-6130, hsa-miR-30a-5p, hsa-miR-139-5p, hsa-miR-6787-5p, hsa-miR-942-3p, hsa-miR-6826-3p, hsa-miR-526b-3p, hsa-miR-7106-3p, hsa-miR-3975, hsa-miR-6737-5p, hsa-miR-6866-3p, hsa-miR-3937, hsa-miR-188-5p, hsa-miR-4306, hsa-miR-6716-5p, hsa-miR-6834-5p,
hsa-miR-520a-3p, hsa-miR-1-3p, hsa-miR-6755-5p, hsa-miR-6127, hsa-miR-595, hsa-miR-182-5p, hsa-miR-548t-3p, hsa-miR-375-3p, hsa-miR-126-3p, hsa-miR-6812-5p, hsa-miR-3180, hsa-miR-221-3p, hsa-miR-204-5p, hsa-miR-3126-5p, hsa-miR-8089, hsa-miR-18a-5p, hsa-miR-17-5p, hsa-miR-328-3p, hsa-miR-6734-3p, hsa-miR-4324, hsa-miR-6756-3p, hsa-miR-130b-5p, hsa-miR-4651, hsa-miR-155-3p, hsa-miR-4472,
hsa-miR-34c-5p, hsa-miR-4428, hsa-miR-153-3p, hsa-miR-6731-5p, hsa-miR-6133, hsa-miR-543, hsa-miR-3667-3p, hsa-miR-7155-5p, hsa-miR-708-5p, hsa-miR-218-5p, hsa-miR-548at-5p, hsa-miR-3132, hsa-miR-106a-5p, hsa-miR-199a-5p, hsa-miR-548at-3p, hsa-miR-181a-5p, hsa-miR-211-5p, hsa-miR-7158-5p, hsa-miR-34a-5p, hsa-miR-765, hsa-miR-148a-3p, hsa-miR-6805-5p, hsa-miR-23a-5p, hsa-miR-520d-3p, hsa-miR-128-3p,
hsa-miR-1976, hsa-miR-181c-5p, hsa-miR-330-3p, hsa-miR-548ay-3p, hsa-miR-196b-5p, hsa-miR-330-5p, hsa-miR-137-3p, hsa-miR-449b-5p, hsa-miR-6727-3p, hsa-miR-6780b-5p, hsa-miR-4700-5p, hsa-miR-637, hsa-miR-136-5p, hsa-miR-3121-5p, hsa-miR-3681-3p, hsa-miR-548c-3p, hsa-miR-93-5p, hsa-miR-192-5p, hsa-miR-197-5p, hsa-miR-6785-5p, hsa-miR-20a-5p, hsa-miR-106b-5p, hsa-miR-342-5p
